Organism: Mus musculus
Source: miEAA, miRWalk GO mature

microRNAs (30):
mmu-miR-340-5p, mmu-miR-758-3p, mmu-miR-541-5p, mmu-miR-30e-5p, mmu-miR-149-5p, mmu-miR-301b-3p, mmu-miR-34b-5p, mmu-miR-425-5p, mmu-miR-19b-3p, mmu-miR-136-5p, mmu-miR-206-3p, mmu-miR-124-3p, mmu-let-7b-5p, mmu-miR-103-3p, mmu-miR-15a-5p, mmu-miR-9-5p, mmu-miR-7b-5p, mmu-miR-107-3p, mmu-miR-190a-5p, mmu-miR-17-5p, mmu-miR-134-5p, mmu-miR-1a-3p, mmu-miR-223-3p, mmu-miR-297a-5p, mmu-miR-324-3p,
mmu-miR-125b-5p, mmu-miR-181a-5p, mmu-miR-26a-5p, mmu-miR-24-3p, mmu-miR-362-5p

microRNA set: GO0005925 focal adhesion
